Tuberculosis
Homo sapiens, Enrichr library PhenGenI Association 2021

Set type: genes mapped to variants associated with a trait
Resource: https://www.ncbi.nlm.nih.gov/gap/phegeni

Genes (67):
- AGBL4 (AGBL carboxypeptidase 4)
- AGMO (alkylglycerol monooxygenase)
- AHCYL2 (adenosylhomocysteinase like 2)
- ASAP1 (ArfGAP with SH3 domain, ankyrin repeat and PH domain 1)
- ASTN2 (astrotactin 2)
- BTNL10P (butyrophilin like 10, pseudogene)
- C2CD2 (C2 calcium dependent domain containing 2)
- CDH13 (cadherin 13)
- CNOT6L (CCR4-NOT transcription complex subunit 6 like)
- CXCL13 (C-X-C motif chemokine ligand 13)
- CYCSP22 (CYCS pseudogene 22)
- CYP2C59P (cytochrome P450 family 2 subfamily C member 59, pseudogene)
- CYP2C8 (cytochrome P450 family 2 subfamily C member 8)
- DCUN1D5 (defective in cullin neddylation 1 domain containing 5)
- DIO3OS (DIO3 opposite strand upstream RNA)
- DMRTA1 (DMRT like family A1)
- DSCAM (DS cell adhesion molecule)
- DUSP14 (dual specificity phosphatase 14)
- DYNC2H1 (dynein cytoplasmic 2 heavy chain 1)
- FAM47A (family with sequence similarity 47 member A)
- GLRX5 (glutaredoxin 5)
- GMDS-DT (GMDS divergent transcript)
- IL2RB (interleukin 2 receptor subunit beta)
- LINC01239 (long independently transcribed non-coding RNA 1239)
- LINC01248 (long independently transcribed non-coding RNA 1248)
- LINC01249 (long independently transcribed non-coding RNA 1249)
- LOC101928446 (uncharacterized LOC101928446)
- LRRC3B (leucine rich repeat containing 3B)
- MC4R (melanocortin 4 receptor)
- MEG9 (maternally expressed 9)
- MRPS5P4 (mitochondrial ribosomal protein S5 pseudogene 4)
- NAA60 (N-alpha-acetyltransferase 60, NatF catalytic subunit)
- NAV3 (neuron navigator 3)
- PARD3B (par-3 family cell polarity regulator beta)
- PTPRD (protein tyrosine phosphatase receptor type D)
- PXDNL (peroxidasin like)
- RCN1 (reticulocalbin 1)
- RIPK2 (receptor interacting serine/threonine kinase 2)
- RIPOR2 (RHO family interacting cell polarization regulator 2)
- RNA5SP19 (RNA, 5S ribosomal pseudogene 19)
- RNA5SP272 (RNA, 5S ribosomal pseudogene 272)
- RNA5SP430 (RNA, 5S ribosomal pseudogene 430)
- ROBO1 (roundabout guidance receptor 1)
- RPL10AP5 (ribosomal protein L10a pseudogene 5)
- RPL18P13 (ribosomal protein L18 pseudogene 13)
- RPL6P14 (ribosomal protein L6 pseudogene 14)
- RPL7AP6 (ribosomal protein L7a pseudogene 6)
- RPS29P10 (ribosomal protein S29 pseudogene 10)
- RPS4XP18 (ribosomal protein S4X pseudogene 18)
- RSL24D1P4 (ribosomal L24 domain containing 1 pseudogene 4)
- SLC8A3 (solute carrier family 8 member A3)
- SPACA5 (sperm acrosome associated 5)
- SPANXN2 (SPANX family member N2)
- SPON1 (spondin 1)
- STXBP5 (syntaxin binding protein 5)
- TBCAP1 (tubulin folding cofactor A pseudogene 1)
- TCL6 (T cell leukemia/lymphoma 6)
- TET2 (tet methylcytosine dioxygenase 2)
- UBE2CP2 (ubiquitin conjugating enzyme E2 C pseudogene 2)
- UBE2NL (ubiquitin conjugating enzyme E2 N like (gene/pseudogene))
- VENTXP4 (VENT homeobox pseudogene 4)
- VWA8 (von Willebrand factor A domain containing 8)
- WT1 (WT1 transcription factor)
- XPO1 (exportin 1)
- ZFPM2 (zinc finger protein, FOG family member 2)
- ZNF229 (zinc finger protein 229)
- ZNF630 (zinc finger protein 630)
